# RAG2 (recombination activating 2) (part 4 of 6)

Organism: Homo sapiens
Source: GTRD 20.06
Method: at least one ChIP-seq meta-cluster of the factor in the promoter, -1000 to +100 bp from the transcription start site

Bound genes, continued:
IGLV3-9, IGLV6-57, IGSF11, IGSF22, IGSF3, IGSF8, IGSF9, IGSF9B, IK, IKBIP, IKBKB, IKBKB-DT, IKBKE, IKBKG, IKZF2, IKZF3, IKZF4, IKZF5, IL10RA, IL10RB, IL12A, IL12A-AS1, IL12B, IL12RB1, IL12RB2,
IL13, IL15, IL15RA, IL16, IL17D, IL17RA, IL17RD, IL17RE, IL18R1, IL1R1, IL1RAP, IL20RA, IL21R, IL23A, IL2RB, IL2RG, IL32, IL4I1, IL4R, IL5, IL5RA, IL6R, IL6ST, IL6ST-DT, IL7R,
IL9R, ILDR1, ILDR2, ILF2, ILF3, ILF3-DT, ILK, ILKAP, ILRUN, ILRUN-AS1, IMMP1L, IMMP2L, IMMT, IMP3, IMP4, IMPA1, IMPA2, IMPACT, IMPDH1, IMPDH2, INAFM1, INCA1, INCENP, ING1, ING2,
ING2-DT, ING3, ING5, INGX, INHA, INHBA, INKA1, INKA2, INKA2-AS1, INO80, INO80B, INO80B-WBP1, INO80C, INO80D, INO80E, INPP1, INPP4A, INPP4B, INPP5A, INPP5B, INPP5D, INPP5E, INPP5F, INPP5K, INPPL1,
INSIG2, INSL6, INSM2, INSR, INTS1, INTS10, INTS11, INTS12, INTS14, INTS15, INTS2, INTS3, INTS4, INTS5, INTS6, INTS6-AS1, INTS6L, INTS6L-AS1, INTS7, INTS8, INTS9, INTU, INVS, IP6K1, IP6K2,
IPCEF1, IPMK, IPO11, IPO13, IPO4, IPO5, IPO7, IPO8, IPO8P1, IPO9, IPO9-AS1, IPPK, IQANK1, IQCB1, IQCC, IQCE, IQCH, IQCH-AS1, IQCK, IQGAP1, IQGAP2, IQGAP3, IQSEC1, IQUB, IRAG1-AS1,
IRAG2, IRAK1, IRAK1BP1, IRAK2, IRAK3, IRAK4, IREB2, IRF1, IRF2, IRF2-DT, IRF2BP1, IRF2BP2, IRF2BPL, IRF3, IRF7, IRF8, IRF9, IRGQ, IRS1, IRS2, IRX3, IRX5, ISCA1, ISCA2, ISCU,
ISG15, ISG20, ISG20L2, ISLR2, ISM1, ISM2, ISOC1, ISOC2, IST1, ISY1, ISY1-RAB43, ISYNA1, ITCH, ITFG1, ITFG2, ITFG2-AS1, ITGA1, ITGA2B, ITGA3, ITGA4, ITGA5, ITGA6, ITGA7, ITGA9-AS1, ITGAE,
ITGAL, ITGAM, ITGAV, ITGB1, ITGB1-DT, ITGB1BP1, ITGB2, ITGB2-AS1, ITGB3BP, ITGB4, ITGB5, ITGB7, ITGB8, ITGB8-AS1, ITK, ITLN2, ITM2A, ITM2C, ITPA, ITPK1, ITPKA, ITPKB, ITPKB-IT1, ITPKC, ITPR1,
ITPR1-DT, ITPR2, ITPR3, ITPRID2, ITPRIP, ITPRIPL1, ITSN1, ITSN2, IVD, IVNS1ABP, IWS1, IZUMO4, JADE1, JADE2, JADE3, JAG1, JAG2, JAGN1, JAK1, JAK2, JAK3, JAKMIP1, JAKMIP1-DT, JAKMIP2, JAM3,
JAML, JARID2, JARID2-AS1, JAZF1, JCAD, JDP2, JKAMP, JMJD1C, JMJD4, JMJD4P1, JMJD6, JMJD7, JMJD7-PLA2G4B, JMJD8, JMY, JOSD1, JOSD2, JPH1, JPT1, JPT2, JPX, JRK, JRKL, JSRP1, JTB,
JTB-DT, JUN, JUNB, JUND, JUP, KANK1, KANK2, KANSL1, KANSL1-AS1, KANSL1L, KANSL2, KANSL3, KANTR, KARS1, KARS1P2, KAT14, KAT2A, KAT2B, KAT5, KAT6A, KAT6B, KAT7, KAT8, KATNA1, KATNAL1,
KATNAL2, KATNB1, KATNBL1, KATNIP, KAZALD1, KAZALD1-DT, KAZN, KBTBD11, KBTBD11-AS1, KBTBD11-OT1, KBTBD12, KBTBD2, KBTBD4, KBTBD6, KBTBD6-DT, KBTBD8, KCMF1, KCNA2, KCNA5, KCNAB2, KCNAB3, KCNB1, KCNC1, KCNC3, KCNC4,
KCNC4-DT, KCNG3, KCNH1, KCNH3, KCNH6, KCNH8, KCNIP1-AS1, KCNIP2, KCNIP2-AS1, KCNIP3, KCNJ10, KCNJ11, KCNJ2, KCNJ2-AS1, KCNJ4, KCNJ5-AS1, KCNK12, KCNK13, KCNK5, KCNK6, KCNK7, KCNK9, KCNMB4, KCNN3, KCNN4,
KCNQ1OT1, KCNQ2, KCNQ3, KCNQ4, KCNQ5, KCNS2, KCNS3, KCNT2, KCTD1, KCTD10, KCTD11, KCTD12, KCTD13, KCTD14, KCTD16, KCTD17, KCTD18, KCTD19, KCTD2, KCTD20, KCTD21, KCTD21-AS1, KCTD3, KCTD5, KCTD6,
KCTD7, KCTD8, KCTD9, KDELR1, KDELR2, KDF1, KDM1A, KDM1B, KDM2A, KDM2B, KDM3A, KDM3B, KDM4A, KDM4B, KDM4C, KDM4D, KDM5A, KDM5B, KDM5C, KDM6A, KDM6B, KDM7A, KDM7A-DT, KDM8, KDSR,
KDSR-DT, KEAP1, KGD4, KHDC1, KHDC1-AS1, KHDC4, KHDRBS1, KHDRBS2, KHDRBS3, KHK, KHNYN, KHSRP, KIAA0040, KIAA0087, KIAA0232, KIAA0319, KIAA0319L, KIAA0513, KIAA0586, KIAA0753, KIAA0825, KIAA0930, KIAA1143, KIAA1191, KIAA1328,
KIAA1549, KIAA1586, KIAA1614, KIAA1671, KIAA1958, KIAA2013, KICS2, KIDINS220, KIF11, KIF13A, KIF13B, KIF14, KIF15, KIF16B, KIF17, KIF18A, KIF18B, KIF19, KIF1B, KIF1C, KIF20A, KIF20B, KIF21A, KIF21B, KIF22,
KIF23, KIF23-AS1, KIF26B, KIF27, KIF2A, KIF2C, KIF3A, KIF3B, KIF3C, KIF4A, KIF5A, KIF5B, KIF5C, KIF7, KIF9, KIFAP3, KIFBP, KIFC1, KIFC2, KIFC3, KIN, KIRREL3, KIT, KIZ, KLC1,
KLC2, KLC4, KLF10, KLF11, KLF13, KLF14, KLF15, KLF16, KLF3, KLF4, KLF5, KLF6, KLF7, KLF8, KLHDC1, KLHDC10, KLHDC2, KLHDC3, KLHDC4, KLHDC8B, KLHDC9, KLHL11, KLHL12, KLHL13, KLHL17,
KLHL18, KLHL20, KLHL21, KLHL22, KLHL24, KLHL25, KLHL26, KLHL27, KLHL28, KLHL29, KLHL3, KLHL32, KLHL35, KLHL36, KLHL42, KLHL5, KLHL6, KLHL7, KLHL8, KLHL9, KLLN, KLRG1, KMO, KMT2A, KMT2B,
KMT2C, KMT2D, KMT2E, KMT5A, KMT5B, KMT5C, KNL1, KNOP1, KNSTRN, KNTC1, KPNA1, KPNA2, KPNA3, KPNA4, KPNA5, KPNA6, KPNB1, KPNB1-DT, KPTN, KRABD2, KRABD3, KRABD4, KRABD5, KRAS, KRCC1,
KREMEN1, KRI1, KRIT1, KRR1, KRT10, KRT10-AS1, KRT17P6, KRT18, KRT73-AS1, KRT8, KRT8P12, KRTAP5-AS1, KRTCAP2, KRTCAP3, KRTDAP, KSR1, KSR2, KTI12, KTN1, KTN1-AS1, KXD1, KYAT1, KYAT3, L2HGDH, L3HYPDH,
L3MBTL1, L3MBTL2, L3MBTL3, L3MBTL4, LACC1, LACTB, LACTB2, LACTB2-AS1, LAGE3, LAIR1, LAMA2, LAMA3, LAMB1, LAMC2, LAMP1, LAMP2, LAMP3, LAMTOR1, LAMTOR2, LAMTOR3, LAMTOR4, LAMTOR5, LAMTOR5-AS1, LANCL1, LANCL2,
LAP3, LAPTM4A, LAPTM4B, LAPTM5, LARGE1, LARP1, LARP1B, LARP4, LARP4B, LARP4B-DT, LARP6, LARP7, LARS1, LARS2, LAS1L, LASP1, LASP1NB, LAT, LATS1, LAYN, LBH, LBHD1, LBR, LCA5, LCA5L,
LCDR, LCK, LCLAT1, LCMT1, LCMT1-AS1, LCMT2, LCOR, LCORL, LCP1, LCP2, LCT-AS1, LDAF1, LDAH, LDB1, LDC1P, LDHA, LDHB, LDHBP1, LDHC, LDLR, LDLRAD4, LDLRAP1, LDOC1, LEF1, LEF1-AS1,
LEFTY1, LEKR1, LEMD2, LEMD3, LENG1, LENG8, LENG8-AS1, LENG9, LEO1, LEPR, LEPROT, LEPROTL1, LERFS, LETM1, LETM2, LETMD1, LGALS1, LGALS2, LGALS3, LGALS3BP, LGALS8, LGALS8-AS1, LGALS9, LGALSL, LGI3,
LGI4, LGMN, LGR4, LGR5, LGR6, LHB, LHFPL1, LHFPL2, LHFPL4, LHFPL5, LHFPL6, LHPP, LHX6, LIAS, LIAT1, LIFR, LIFR-AS1, LIG1, LIG3, LIG4, LIMA1, LIMD1, LIMD2, LIME1, LIMK1,
LIMK2, LIMS1, LIMS2, LIN28B-AS1, LIN37, LIN52, LIN54, LIN7B, LIN7C, LIN9, LINC-PINT, LINC00173, LINC00240, LINC00327, LINC00336, LINC00339, LINC00426, LINC00466, LINC00467, LINC00471, LINC00472, LINC00494, LINC00506, LINC00528, LINC00539,
LINC00574, LINC00602, LINC00620, LINC00629, LINC00632, LINC00652, LINC00654, LINC00662, LINC00665, LINC00667, LINC00680, LINC00847, LINC00853, LINC00863, LINC00869, LINC00877, LINC00881, LINC00886, LINC00896, LINC00908, LINC00910, LINC00921, LINC00926, LINC00933, LINC00937,
LINC00954, LINC00957, LINC01003, LINC01011, LINC01012, LINC01018, LINC01089, LINC01115, LINC01116, LINC01126, LINC01128, LINC01132, LINC01134, LINC01140, LINC01143, LINC01144, LINC01145, LINC01149, LINC01152, LINC01159, LINC01163, LINC01215, LINC01229, LINC01252, LINC01266,
LINC01278, LINC01280, LINC01305, LINC01315, LINC01336, LINC01347, LINC01353, LINC01359, LINC01366, LINC01399, LINC01409, LINC01426, LINC01431, LINC01465, LINC01471, LINC01511, LINC01547, LINC01550, LINC01558, LINC01569, LINC01572, LINC01585, LINC01600, LINC01607, LINC01619,
LINC01623, LINC01635, LINC01664, LINC01679, LINC01686, LINC01703, LINC01775, LINC01779, LINC01780, LINC01806, LINC01816, LINC01844, LINC01856, LINC01864, LINC01902, LINC01962, LINC01970, LINC01972, LINC01993, LINC02018, LINC02028, LINC02029, LINC02055, LINC02076, LINC02166,
LINC02168, LINC02175, LINC02202, LINC02210, LINC02210-CRHR1, LINC02226, LINC02236, LINC02259, LINC02273, LINC02288, LINC02323, LINC02325, LINC02328, LINC02352, LINC02356, LINC02361, LINC02366, LINC02391, LINC02404, LINC02453, LINC02458, LINC02470, LINC02482, LINC02504, LINC02569,
LINC02572, LINC02609, LINC02610, LINC02611, LINC02614, LINC02615, LINC02709, LINC02716, LINC02722, LINC02724, LINC02731, LINC02739, LINC02749, LINC02762, LINC02774, LINC02777, LINC02798, LINC02800, LINC02846, LINC02851, LINC02863, LINC02870, LINC02899, LINC02901, LINC02971,
LINC02980, LINC02981, LINC02985, LINC02987, LINC03008, LINC03009, LINC03011, LINC03014, LINC03015, LINC03018, LINC03021, LINC03052, LINC03100, LINC03143, LINC03146, LINGO1, LINS1, LIPA, LIPC, LIPE, LIPT1, LIPT2, LIPT2-AS1, LITAF, LITATS1,
LIX1L, LIX1L-AS1, LLGL1, LLGL2, LLPH, LLPH-DT, LMAN1, LMAN2, LMAN2L, LMBR1, LMBR1L, LMBRD1, LMBRD2, LMCD1, LMF1, LMF2, LMLN, LMNA, LMNB1, LMNB1-DT, LMNTD2, LMO1, LMO2, LMO4, LMO7,
LMO7-AS1, LMTK2, LMTK3, LNC-LBCS, LNCATV, LNCOC1, LNCTAM34A, LNP1, LNPEP, LNPK, LNX2, LOC100128059, LOC100128093, LOC100128770, LOC100130612, LOC100287290, LOC100288637, LOC100289230, LOC100419293, LOC100419318, LOC100419928, LOC100421173, LOC100422399, LOC100422497, LOC100505942,
LOC100506235, LOC100507053, LOC100507250, LOC100652758, LOC100996437, LOC100996660, LOC101926907, LOC101927018, LOC101927259, LOC101927344, LOC101927572, LOC101927609, LOC101927687, LOC101927702, LOC101927993, LOC101928053, LOC101928796, LOC101928965, LOC101929270, LOC101929408, LOC101929494, LOC101929538, LOC101929566, LOC101929609, LOC101929698,
LOC102723324, LOC102723701, LOC102724023, LOC102724159, LOC105274304, LOC105369147, LOC105369167, LOC105369728, LOC105370103, LOC105370489, LOC105370532, LOC105370645, LOC105370777, LOC105370921, LOC105370947, LOC105371062, LOC105371083, LOC105371240, LOC105371430, LOC105371735, LOC105371773, LOC105371899, LOC105372165, LOC105372253, LOC105372295,
LOC105372321, LOC105372430, LOC105372480, LOC105372705, LOC105373888, LOC105374308, LOC105374971, LOC105375303, LOC105375614, LOC105375903, LOC105376060, LOC105376805, LOC105376892, LOC105377134, LOC105377155, LOC105378482, LOC107984643, LOC107984918, LOC107984948, LOC107985020, LOC107985213, LOC107985532, LOC107985688, LOC107986277, LOC112268270,
LOC115308161, LOC122526780, LOC124900193, LOC124900217, LOC124900275, LOC124900291, LOC124900316, LOC124900339, LOC124900372, LOC124900375, LOC124900430, LOC124900886, LOC124901355, LOC124901405, LOC124901449, LOC124901582, LOC124902108, LOC124902280, LOC124902453, LOC124902727, LOC124902769, LOC124902828, LOC124903031, LOC124903436, LOC124903629,
LOC124903667, LOC124903670, LOC124903852, LOC124903931, LOC124904039, LOC124904048, LOC124904154, LOC124904411, LOC124904478, LOC124904522, LOC124904535, LOC124904613, LOC124904642, LOC124904695, LOC124904769, LOC124904795, LOC124904890, LOC124904917, LOC124905134, LOC124905258, LOC124906209, LOC124906712, LOC124906892, LOC124907725, LOC124907878,
LOC124909376, LOC127814295, LOC283683, LOC284798, LOC375196, LOC388282, LOC400622, LOC642361, LOC729732, LOC730098, LOC730668, LOH12CR2, LONP1, LONP2, LONRF1, LOXL1, LOXL1-AS1, LOXL3, LOXL4, LPAR1, LPAR2, LPAR5, LPAR6, LPCAT1, LPCAT2,
LPCAT3, LPCAT4, LPGAT1, LPGAT1-AS1, LPIN1, LPIN2, LPIN3, LPP, LPP-AS2, LPXN, LRAT, LRATD2, LRBA, LRCH1, LRCH3, LRCH4, LRFN2, LRFN3, LRFN4, LRGUK, LRIF1, LRIG1, LRIG2, LRIG2-DT, LRP1,
LRP10, LRP11, LRP12, LRP2BP, LRP3, LRP4-AS1, LRP5L, LRP6, LRP8, LRPAP1, LRPPRC, LRR1, LRRC1, LRRC14, LRRC20, LRRC23, LRRC24, LRRC27, LRRC28, LRRC3, LRRC3-DT, LRRC34, LRRC36, LRRC37A3, LRRC37A5P,
LRRC37A6P, LRRC37B, LRRC38, LRRC4, LRRC40, LRRC41, LRRC42, LRRC43, LRRC45, LRRC46, LRRC47, LRRC49, LRRC4C, LRRC51, LRRC56, LRRC57, LRRC59, LRRC61, LRRC63, LRRC75A, LRRC8A, LRRC8B, LRRC8C, LRRC8C-DT, LRRC8D,
LRRC9, LRRCC1, LRRD1, LRRFIP1, LRRFIP2, LRRIQ1, LRRIQ3, LRRK2, LRRN1, LRRN2, LRSAM1, LRWD1, LSG1, LSM1, LSM10, LSM11, LSM12, LSM14A, LSM14B, LSM2, LSM3, LSM4, LSM5, LSM6, LSM7,
LSM8, LSP1P4, LSS, LST1, LTA, LTA4H, LTAP1, LTB, LTB4R, LTBP1, LTBP2, LTBP3, LTBP4, LTBR, LTN1, LTO1, LTV1, LUC7L, LUC7L2, LUC7L3, LUCAT1, LURAP1, LUZP1, LY6E, LY6G5C,
LY6H, LY75, LY75-CD302, LY9, LY96, LYAR, LYN, LYNX1, LYPD3, LYPD5, LYPLA1, LYPLA2, LYPLAL1, LYPLAL1-DT, LYRM1, LYRM2, LYRM4, LYRM7, LYRM9, LYSET, LYSMD1, LYSMD2, LYSMD3, LYSMD4, LYST,
LZIC, LZTFL1, LZTR1, LZTS1, LZTS2, LZTS3, M1AP, M6PR, MACC1, MACF1, MACIR, MACO1, MACROD1, MACROH2A1, MAD1L1, MAD2L1, MAD2L1BP, MAD2L2, MADCAM1, MADD, MAEA, MAEL, MAF, MAF1, MAFA,
MAFB, MAFF, MAFG, MAFK, MAFTRR, MAGED1, MAGED2, MAGEE1, MAGEF1, MAGEH1, MAGI1, MAGI2, MAGI2-AS3, MAGI3, MAGIX, MAGOH, MAGOH-DT, MAGOHB, MAGT1, MAHAC, MAIP1, MAK, MAK16, MAL, MALAT1,
MALRD1, MALSU1, MALT1, MAML1, MAML2, MAML3, MAMLD1, MAN1A1, MAN1A2, MAN1B1, MAN1B1-DT, MAN1C1, MAN2A1, MAN2A2, MAN2B1, MAN2B2, MAN2C1, MANBA, MANBAL, MANEA, MANEA-DT, MANEAL, MANF, MANSC1, MAOA,
MAP1A, MAP1LC3A, MAP1LC3B, MAP1S, MAP2, MAP2K1, MAP2K2, MAP2K3, MAP2K4, MAP2K4P1, MAP2K5, MAP2K5-DT, MAP2K6, MAP2K7, MAP3K1, MAP3K10, MAP3K11, MAP3K12, MAP3K13, MAP3K14, MAP3K2, MAP3K20, MAP3K21, MAP3K3, MAP3K4,
MAP3K4-AS1, MAP3K5, MAP3K6, MAP3K7, MAP3K7CL, MAP3K8, MAP3K9, MAP3K9-DT, MAP4, MAP4K1, MAP4K2, MAP4K3, MAP4K3-DT, MAP4K4, MAP4K5, MAP6D1, MAP7, MAP7-AS1, MAP7D1, MAP7D2, MAP7D3, MAP9, MAPDA, MAPK1, MAPK10,
MAPK11, MAPK14, MAPK1IP1L, MAPK3, MAPK6, MAPK6-DT, MAPK7, MAPK8, MAPK8IP1, MAPK8IP2, MAPK8IP3, MAPK9, MAPK9-DT, MAPKAP1, MAPKAPK2, MAPKAPK3, MAPKAPK5, MAPKAPK5-AS1, MAPKBP1, MAPRE2, MAPRE3, MAPT, MARCHF10, MARCHF10-DT, MARCHF2,
MARCHF3, MARCHF4, MARCHF5, MARCHF6, MARCHF6-DT, MARCHF7, MARCHF8, MARCHF9, MARCKS, MARF1, MARK2, MARK3, MARK4, MARS1, MARS2, MARVELD1, MARVELD2, MAST1, MAST2, MAST3, MAST4, MASTL, MAT2A, MAT2B, MATCAP1,
MATCAP2, MATK, MATN1, MATN1-AS1, MATR3, MAU2, MAVS, MAX, MAZ, MB, MB21D2, MBD1, MBD2, MBD3, MBD3L1, MBD4, MBD5, MBD6, MBIP, MBL1P, MBLAC1, MBLAC2, MBNL1, MBNL1-AS1, MBNL2,
MBNL3, MBOAT1, MBOAT2, MBOAT7, MBP, MBTD1, MBTPS1, MBTPS2, MC1R, MC5R, MCAM, MCAT, MCC, MCCC1, MCCC2, MCEE, MCF2L, MCF2L2, MCFD2, MCIDAS, MCL1, MCM10, MCM2, MCM3, MCM3AP,
MCM3AP-AS1, MCM4, MCM5, MCM6, MCM7, MCM8, MCM8-AS1, MCM9, MCMBP, MCMDC2, MCOLN1, MCOLN2, MCPH1, MCPH1-DT, MCRIP1, MCRIP2, MCRS1, MCTP1, MCTP2, MCTS1, MCTS2, MCU, MCUB, MDC1, MDFIC,
MDGA1, MDH1, MDH1B, MDH2, MDK, MDM2, MDM4, MDN1, MDP1, ME2, ME3, MEA1, MEAF6, MEAK7, MECP2, MECR, MED1, MED10, MED11, MED12, MED12L, MED13, MED13L, MED14, MED15,
MED16, MED17, MED18, MED19, MED20, MED21, MED22, MED23, MED24, MED25, MED26, MED27, MED28, MED28-DT, MED29, MED30, MED31, MED4, MED6, MED7, MED8, MED9, MEF2A, MEF2C, MEF2C-AS1,
MEF2D, MEGF11, MEGF6, MEGF8, MEGF9, MEI1, MEIG1, MEIS1, MELK, MELTF, MELTF-AS1, MEMO1, MEMO1P4, MEN1, MEPCE, MERTK, MESD, MEST, METAP1, METAP1D, METAP2, Metazoa_SRP, METRN, METTL1, METTL13,
METTL14, METTL14-DT, METTL15, METTL16, METTL17, METTL18, METTL21A, METTL22, METTL23, METTL24, METTL25, METTL25B, METTL26, METTL27, METTL2A, METTL2B, METTL3, METTL4, METTL5, METTL6, METTL8, METTL9, MEX3A, MEX3B, MEX3C,
MEX3D, MFAP2, MFAP3, MFAP4, MFF, MFF-DT, MFGE8, MFHAS1, MFN1, MFN2, MFNG, MFSD1, MFSD11, MFSD12, MFSD2A, MFSD2B, MFSD6, MFSD8, MGA, MGAT1, MGAT2, MGAT4A, MGAT4B, MGAT5, MGAT5B,
MGC16275, MGLL, MGME1, MGMT, MGP, MGRN1, MGST2, MGST3, MHENCR, MIA2, MIA2-AS1, MIA3, MIAT, MIATNB, MIB1, MIB2, MICA, MICAL1, MICAL2, MICAL3, MICALL1, MICALL2, MICB, MICOS10, MICOS10-DT,
MICOS13, MICU1, MICU2, MICU3, MIDEAS, MIDEAS-AS1, MIDN, MIEF1, MIEF2, MIEN1, MIER1, MIER2, MIER3, MIF, MIF4GD, MIF4GD-DT, MIGA1, MIGA2, MIIP, MILIP, MIMS1, MIMS2, MINCR, MINDY1, MINDY2,
MINDY2-DT, MINDY3, MINDY4, MINK1, MINPP1, MIOS, MIPEP, MIPEPP3, MIR1244-3, MIR1289-1, MIR1302-3, MIR130AHG, MIR132, MIR142HG, MIR1470, MIR148A, MIR150, MIR152, MIR153-1, MIR1538, MIR155HG, MIR17HG, MIR181A2HG, MIR191, MIR1915,
MIR193BHG, MIR194-2HG, MIR210, MIR210HG, MIR2113HG, MIR212, MIR2276, MIR22HG, MIR23A, MIR27A, MIR301B, MIR3124, MIR3143, MIR3150BHG, MIR3153, MIR3155A, MIR3178, MIR3180-5, MIR3181, MIR3188, MIR3190, MIR3199-2, MIR31HG, MIR3202-2, MIR320A,
MIR320C1, MIR34B, MIR34C, MIR3613, MIR3621, MIR3651, MIR365A, MIR3661, MIR3663, MIR3665, MIR3667HG, MIR3678, MIR3680-1, MIR3684, MIR378A, MIR378D2HG, MIR3912, MIR3913-1, MIR3928, MIR3936HG, MIR4257, MIR4258, MIR4278, MIR4281, MIR4425,
MIR4432HG, MIR4434, MIR4437, MIR4449, MIR4458HG, MIR4466, MIR4470, MIR4479, MIR4482, MIR4487, MIR4492, MIR4500HG, MIR4505, MIR4512, MIR4515, MIR4519, MIR4521, MIR4522, MIR4525, MIR4530, MIR4531, MIR4536-1, MIR4638, MIR4645, MIR4664,
MIR4665, MIR4672, MIR4674, MIR4710, MIR4727, MIR4733, MIR4733HG, MIR4734, MIR4754, MIR4757, MIR4767, MIR4783, MIR4787, MIR4795, MIR4999, MIR5087, MIR5091, MIR5093, MIR5188, MIR548AL, MIR548AW, MIR5588, MIR567, MIR5695, MIR5696,
MIR5708, MIR572, MIR600HG, MIR6068, MIR6080, MIR6089, MIR6090, MIR616, MIR638, MIR6515, MIR663B, MIR6737, MIR6745, MIR6781, MIR6790, MIR6813, MIR6815, MIR6821, MIR6825, MIR6853, MIR6855, MIR6891, MIR6892, MIR7-3, MIR7-3HG,
MIR7155, MIR760, MIR762, MIR762HG, MIR7845, MIR8064, MIR9-1HG, MIR9-3HG, MIR933, MIR99AHG, MIRLET7I, MIRLET7IHG, MIS12, MIS18A, MIS18BP1, MISFA, MISO1, MISP3, MITD1, MITF, MIX23, MIXL1, MKI67, MKKS, MKLN1,
MKLN1-AS, MKNK1, MKNK2, MKRN1, MKRN2, MKRN3, MKS1, MLEC, MLF1, MLF1-DT, MLF2, MLH1, MLH3, MLKL, MLLT1, MLLT10, MLLT3, MLLT6, MLNR, MLST8, MLX, MLXIP, MLXIPL, MLYCD, MMAB,
MMACHC, MMADHC, MMADHC-DT, MMD, MME, MMP11, MMP24OS, MMP28, MMRN1, MMS19, MMS22L, MMUT, MN1, MNAT1, MND1, MNMIP1, MNS1, MNT, MNX1, MOAP1, MOB1A, MOB1B, MOB3A, MOB3B, MOB3C,
MOB4, MOCOS, MOCS1, MOCS2, MOCS2-DT, MOCS3, MOGAT1, MOGS, MOK, MON1A, MON1B, MON2, MORC2, MORC2-AS1, MORC3, MORF4L1, MORF4L2, MORN1, MORN2, MORN3, MORN4, MORN5, MOSMO, MOSPD1, MOSPD2,
MOSPD3, MOV10, MOV10L1, MPC1, MPC2, MPDU1, MPDU1-AS1, MPG, MPHOSPH10, MPHOSPH10P1, MPHOSPH6, MPHOSPH8, MPHOSPH9, MPI, MPIG6B, MPLKIP, MPND, MPP1, MPP2, MPP3, MPP7, MPPE1, MPPED2, MPRIP, MPST,
MPV17, MPV17L2, MPZ, MPZL1, MPZL2, MPZL3, MR1, MRAS, MRC2, MRE11, MRFAP1, MRFAP1L1, MRFAP1L2, MRGBP, MRGPRG-AS1, MRI1, MRM1, MRM2, MRM3, MRNIP, MRNIP-DT, MRO, MROCKI, MROH1, MROH6,
MROH8, MRPL1, MRPL10, MRPL11, MRPL12, MRPL13, MRPL14, MRPL15, MRPL16, MRPL17, MRPL18, MRPL19, MRPL2, MRPL20, MRPL20-AS1, MRPL21, MRPL22, MRPL24, MRPL27, MRPL28, MRPL3, MRPL30, MRPL32, MRPL33, MRPL34,
MRPL35, MRPL36, MRPL37, MRPL38, MRPL39, MRPL4, MRPL40, MRPL41, MRPL42, MRPL43, MRPL44, MRPL45, MRPL46, MRPL47, MRPL48, MRPL49, MRPL50, MRPL51, MRPL52, MRPL53, MRPL54, MRPL55, MRPL57, MRPL58, MRPL9,
MRPS10, MRPS11, MRPS12, MRPS14, MRPS15, MRPS16, MRPS17, MRPS18A, MRPS18B, MRPS18C, MRPS2, MRPS21, MRPS22, MRPS23, MRPS24, MRPS25, MRPS26, MRPS27, MRPS28, MRPS30, MRPS30-DT, MRPS31, MRPS31P5, MRPS33, MRPS34,
MRPS35, MRPS5, MRPS6, MRPS7, MRPS9, MRRF, MRS2, MRTFA, MRTFB, MRTO4, MSANTD2, MSANTD2-AS1, MSANTD3, MSANTD4, MSC, MSC-AS1, MSH2, MSH3, MSH5, MSH5-SAPCD1, MSH6, MSI2, MSL1, MSL2, MSL3,
MSL3P1, MSMO1, MSMP, MSRA, MSRB1, MSRB2, MSRB3, MSS51, MST1, MST1R, MSTO1, MT-ND1, MT-ND3, MT-ND4, MT-ND4L, MT-ND6, MT-RNR1, MT-TE, MT-TF, MT-TG, MT-TI, MT-TL1, MT-TM, MT-TP, MT-TR,
MT-TT, MT1F, MT1G, MT1IP, MT1X, MT2A, MTA1, MTA1-DT, MTA2, MTA3, MTAP, MTBP, MTCH1, MTCH2, MTCL1, MTCL2, MTCP1, MTDH, MTDHP3, MTERF1, MTERF2, MTERF3, MTERF4, MTF1, MTF2,
MTFMT, MTFP1, MTFR1L, MTFR2, MTG1, MTG2, MTHFD1, MTHFD1L, MTHFD2, MTHFD2L, MTHFD2P7, MTHFR, MTHFS, MTHFSD, MTIF2, MTIF3, MTLN, MTMR1, MTMR10, MTMR12, MTMR14, MTMR2, MTMR3, MTMR4, MTMR7,
MTMR8, MTMR9, MTMR9LP, MTNAP1, MTO1, MTOR, MTPAP, MTPN, MTR, MTRES1, MTREX, MTRF1, MTRF1L, MTRFR, MTRR, MTSS1, MTSS2, MTTP, MTURN, MTUS1, MTUS1-DT, MTX1, MTX2, MUC1, MUC12,
MUC12-AS1, MUL1, MUS81, MUTYH, MVB12A, MVB12B, MVD, MVK, MVP, MX1, MX2, MXD1, MXD3, MXD4, MXI1, MXRA7, MXRA8, MYADM, MYB, MYBBP1A, MYBL1, MYBPC2, MYC, MYCBP, MYCBP2,
MYCBP2-AS1, MYCBPAP, MYCL, MYCN, MYCNOS, MYD88, MYDGF, MYEF2, MYG1, MYH10, MYH9, MYH9-DT, MYL11, MYL12-AS1, MYL12A, MYL12B, MYL5, MYL6, MYL6B, MYL6B-AS1, MYLIP, MYLK, MYMX, MYNN, MYO10,
MYO15A, MYO15B, MYO18A, MYO19, MYO1A, MYO1B, MYO1B-AS1, MYO1C, MYO1D, MYO1G, MYO5A, MYO6, MYO7A, MYO7B, MYO9A, MYO9B, MYOF, MYOM1, MYOM2, MYORG, MYOZ3, MYPOP, MYRF, MYRIP, MYSM1,
MZB1, MZF1, MZT1, MZT2A, MZT2B, N4BP1, N4BP2, N4BP2L1, N4BP2L2, N4BP3, NAA10, NAA15, NAA16, NAA20, NAA25, NAA30, NAA35, NAA38, NAA40, NAA50, NAA50P2, NAA60, NAA80, NAAA, NAALAD2,
NAALADL2, NAB1, NAB2, NABP1, NABP2, NACA, NACC1, NADK, NADK2, NADSYN1, NAE1, NAF1, NAGA, NAGK, NAGLU, NAGPA, NAGPA-AS1, NAIF1, NALT1, NAMPT, NAMPT-AS1, NANOS1, NANOS3, NANS, NAP1L1,
NAP1L3, NAP1L4, NAPA, NAPB, NAPEPLD, NAPG, NAPRT, NARF, NARF-AS2, NARS1, NARS2, NASP, NAT1, NAT10, NAT14, NAT16, NAT9, NATD1, NAV2, NAXD, NAXD-AS1, NAXE, NBAS, NBDY, NBEA,
NBEAL1, NBEAL2, NBN, NBPF1, NBPF11, NBPF12, NBPF19, NBPF25P, NBPF26, NBPF9, NBR1, NBR2, NCALD, NCAM1, NCAM1-AS2, NCAM2, NCAPD2, NCAPD3, NCAPG, NCAPG2, NCAPH, NCAPH2, NCBP1, NCBP2, NCBP2AS2,
NCBP3, NCDN, NCEH1, NCK1, NCK1-DT, NCK2, NCKAP1, NCKAP1L, NCKAP5L, NCKIPSD, NCLN, NCOA1, NCOA2, NCOA3, NCOA4, NCOA5, NCOA6, NCOA7, NCOR1, NCOR2, NCR3, NCSTN, NDC1, NDC80, NDE1,
NDEL1, NDFIP1, NDFIP2, NDFIP2-AS1, NDNF, NDOR1, NDP-AS1, NDRG1, NDRG2, NDRG3, NDRG4, NDST1, NDST2, NDST3, NDUFA1, NDUFA10, NDUFA11, NDUFA12, NDUFA13, NDUFA2, NDUFA3, NDUFA5, NDUFA6, NDUFA6-DT, NDUFA7,
NDUFA8, NDUFA9, NDUFAB1, NDUFAF1, NDUFAF2, NDUFAF3, NDUFAF4, NDUFAF5, NDUFAF6, NDUFAF7, NDUFAF8, NDUFB1, NDUFB10, NDUFB11, NDUFB2, NDUFB2-AS1, NDUFB3, NDUFB4, NDUFB5, NDUFB7, NDUFB8, NDUFB9, NDUFC1, NDUFC2, NDUFC2-KCTD14,
NDUFS1, NDUFS2, NDUFS3, NDUFS4, NDUFS5, NDUFS6, NDUFS7, NDUFS8, NDUFV1, NDUFV1-DT, NDUFV2, NDUFV2-AS1, NDUFV3, NEAT1, NECAB3, NECAP1, NECAP2, NECTIN1, NECTIN3, NEDD1, NEDD4, NEDD4L, NEDD8, NEDD8-MDP1, NEDD9,
NEGR1, NEIL1, NEIL2, NEIL3, NEK1, NEK10, NEK11, NEK2, NEK2-DT, NEK3, NEK4, NEK5, NEK7, NEK8, NEK9, NELFA, NELFB, NELFCD, NELFE, NEMF, NEMP1, NEMP2, NEMP2-DT, NENF, NEO1,
NEPRO-AS1, NET1, NETO1, NEU1, NEU3, NEU4, NEURL1, NEURL2, NEURL3, NEURL4, NEUROD2, NEXN, NF1, NF2, NFAT5, NFATC1, NFATC2, NFATC2IP, NFATC3, NFATC4, NFE2, NFE2L1, NFE2L1-DT, NFE2L2, NFE2L3,
NFIA, NFIB, NFIC, NFIL3, NFIX, NFKB1, NFKB2, NFKBIA, NFKBIB, NFKBID, NFKBIE, NFKBIL1, NFKBIZ, NFRKB, NFS1, NFU1, NFX1, NFXL1, NFYA, NFYB, NFYC, NGDN, NGFR, NGLY1, NGRN,
NHEJ1, NHERF1, NHLRC1, NHLRC2, NHLRC3, NHLRC4, NHP2, NHSL1, NHSL3, NIBAN2, NIBAN3, NICN1, NICOL1, NID1, NIF3L1, NIFK, NIFK-AS1, NIN, NINJ2-AS1, NIPA1, NIPA2, NIPAL1, NIPAL2, NIPAL3, NIPAL4,
NIPBL, NIPSNAP1, NIPSNAP2, NIPSNAP3A, NIPSNAP3B, NISCH, NIT1, NIT2, NKAIN1, NKAIN2, NKAIN4, NKAP, NKAPD1, NKAPL, NKAPP1, NKD1, NKD2, NKILA, NKIRAS2, NKPD1, NKRF, NKTR, NLE1, NLGN1, NLGN2,
NLGN4X, NLK, NLN, NLRC3, NLRC5, NLRP1, NLRP3, NLRX1, NMB, NMD3, NME1, NME1-NME2, NME2, NME3, NME4, NME6, NME7, NME9, NMI, NMNAT1, NMNAT3, NMRAL1, NMRK1, NMT1, NMT2,
NMU, NMUR1, NNT, NOA1, NOAZFP, NOB1, NOC2L, NOC3L, NOC4L, NOCT, NOD1, NOD2, NOG, NOL10, NOL11, NOL12, NOL3, NOL4L, NOL4L-AS1, NOL6, NOL7, NOL8, NOL9, NOLC1, NOM1,
NOMO2, NONO, NOP10, NOP14, NOP16, NOP2, NOP53, NOP56, NOP58, NOP9, NOPCHAP1, NORAD, NOS1AP, NOS3, NOSIP, NOTCH1, NOTCH2NLA, NOTCH3, NOTUM, NOVA1, NOVA1-DT, NOX5, NOXA1, NOXO1, NPAS1,
NPAT, NPBWR2, NPC1, NPC2, NPDC1, NPEPPS, NPFFR1, NPHP1, NPHP3, NPHP3-ACAD11, NPHP3-AS1, NPHP4, NPIPB2, NPL, NPLOC4, NPM1, NPM1P40, NPM3, NPPB, NPPC, NPR1, NPR3, NPRL2, NPRL3, NPTN,
NPW, NQO1, NQO1-AS1, NQO1-DT, NQO2, NQO2-AS1, NR1D1, NR1D2, NR1H2, NR1H3, NR1I2, NR2C1, NR2C2, NR2C2AP, NR2F1, NR2F1-AS1, NR2F2, NR3C1, NR3C2, NR4A1, NR4A2, NR4A3, NR6A1, NRARP, NRAS,
NRAV, NRBF2, NRBP1, NRBP2, NRDC, NRDE2, NREP, NRF1, NRG2, NRGN, NRIP1, NRIP3, NRIP3-DT, NRL, NRM, NRN1, NRN1L, NRP1, NRP2, NRSN2, NRSN2-AS1, NRXN1, NRXN2, NSA2, NSD1,
NSD2, NSD3, NSDHL, NSFL1C, NSG1, NSG2, NSL1, NSMAF, NSMCE1, NSMCE1-DT, NSMCE2, NSMCE3, NSMCE4A, NSMF, NSRP1, NSUN2, NSUN3, NSUN4, NSUN5, NSUN5P2, NSUN6, NSUN7, NT5C, NT5C2, NT5C3A,
NT5C3B, NT5DC1, NT5DC2, NT5DC3, NT5E, NT5M, NTAN1, NTAQ1, NTHL1, NTMT1, NTN1, NTN4, NTNG1, NTNG2, NTPCR, NTRK1, NUAK2, NUB1, NUBP1, NUBP2, NUBPL, NUCB1, NUCB2, NUCKS1, NUCLEOLIN,
NUDC, NUDCD1, NUDCD2, NUDCD3, NUDT1, NUDT10, NUDT11, NUDT12, NUDT13, NUDT14, NUDT16, NUDT16-DT, NUDT16L1, NUDT17, NUDT18, NUDT19, NUDT2, NUDT21, NUDT22, NUDT3, NUDT4, NUDT5, NUDT6, NUDT7, NUDT8,
NUDT9, NUF2, NUFIP1, NUFIP2, NUMA1, NUMBL, NUP107, NUP133, NUP153, NUP155, NUP160, NUP188, NUP205, NUP210, NUP214, NUP35, NUP37, NUP42, NUP43, NUP50, NUP50-DT, NUP54, NUP58, NUP62, NUP62CL,
NUP85, NUP88, NUP93, NUP93-DT, NUP98, NUS1, NUSAP1, NUTF2, NUTM1, NUTM2A-AS1, NUTM2B-AS1, NVL, NXF1, NXN, NXPE3, NXPH3, NXT1, NXT2, NYAP1, OAF, OARD1, OAS1, OAS2, OAS3, OASL,
OASL2P, OAT, OAZ1, OAZ2, OAZ3, OBI1, OBSCN-AS1, OBSL1, OCEL1, OCIAD1, OCIAD2, OCRL, ODAD1, ODAD3, ODAD4, ODC1, ODF2, ODF2L, ODR4, OFD1, OFD1P17, OGA, OGDH, OGDHL, OGFOD1,
OGFOD2, OGFOD3, OGFR, OGFR-AS1, OGFRL1, OGG1, OGT, OIP5, OIP5-AS1, OLA1, OLFM2, OLFML2A, OLFML2B, OLMALINC, OMA1, ONECUT1, ONECUT2, OOEP, OPA1, OPA3, OPHN1, OPLAH, OPN3, OPRL1, OPRM1,
OPTN, OR10R3P, OR10T1P, OR10T2, OR7E14P, ORAI1, ORAI2, ORC1, ORC2, ORC3, ORC4, ORC5, ORC6, ORMDL1, ORMDL2, ORMDL3, OS9, OSBP, OSBP2, OSBPL10, OSBPL11, OSBPL1A, OSBPL3, OSBPL5, OSBPL6,
OSBPL7, OSBPL8, OSBPL9, OSCAR, OSCP1, OSER1, OSER1-DT, OSGEP, OSGEPL1, OSGEPL1-AS1, OSGIN1, OSGIN2, OSM, OSR2, OST4, OSTC, OSTF1, OSTM1, OTOP2, OTUB1, OTUB2, OTUD1, OTUD3, OTUD4, OTUD5
